abnormal Meibomian gland physiology
Mus musculus, Mouse Genome Informatics, Mammalian Phenotype annotations of single-gene genotypes

any functional anomaly of the meibum-secreting modified lobulated sebaceous glands located at the rim of the eyelids inside the tarsal plate; dysfunctional Meibomian glands may produce an excessive amount of oil, cause dry eyes, or contribute to blepharitis

Identifier: MP:0013391
Synonyms: Meibomian gland dysfunction
Parent terms: is a abnormal sebaceous gland physiology
Child terms with annotated genes: Meibomian gland inflammation (1)

Genes whose perturbation gives this phenotype (5):
- Sod1 (superoxide dismutase 1, soluble): Sod1<tm1Leb>/Sod1<tm1Leb> PMID:25036096
- Awat1 (acyl-CoA wax alcohol acyltransferase 1): Awat1<em1Akih>/Awat1<em1Akih> PMID:34113821
- Far2 (fatty acyl CoA reductase 2): Far2<em1Akih>/Far2<em1Akih> PMID:35238077
- Hsd3b6 (hydroxy-delta-5-steroid dehydrogenase, 3 beta- and steroid delta-isomerase 6): Hsd3b6<tm1.2Hokh>/Hsd3b6<tm1.2Hokh> PMID:37117756
- Awat2 (acyl-CoA wax alcohol acyltransferase 2): Awat2<tm1.2Golc>/Awat2<tm1.2Golc> PMID:32851726; Awat2<tm1.2Golc>/Y PMID:32851726; Awat2<em1Akih>/Awat2<em1Akih> PMID:34113821
